# A1207-central nervous system

Organism: Homo sapiens
Source: Enrichr library Achilles fitness
Set type: genes whose shRNA knockdown changes the fitness of a cancer cell line more than in other lines
Resource: http://www.broadinstitute.org/achilles

Fitness increased (183):
GTSE1, MYL12A, IKZF2, RPA3, PNPT1, ITGA9, PRPF38B, BPTF, TRMT9B, P2RY10, SP1, NDUFS1, RBM39, OR2AK2, ERBIN, UGCG, THADA, MED14, ZNRF2, PKN3, NCOR1, MTMR12, TGFB1I1, RUVBL1, GPR155,
ZSCAN10, NUP214, NRIP3, ZNF707, LAMP1, GREB1, CDK9, SLC2A11, ZNF345, OTUD7B, PSMD3, MCTP1, XIAP, SRSF1, TRPC3, SELE, ZNF573, CEACAM22P, NR5A1, GNA14, GJA9-MYCBP, KMT2C, SMPDL3A, SNRPE, ALYREF,
CCT5, NHLH2, HRH2, COPS2, RALBP1, RAB6B, SNRPA1, CARM1, NAA10, IGFBP5, HIPK4, CD99, POFUT1, ARPC1B, SSBP4, RUVBL2, CDCA8, DLX6, USP5, EIF5A, TTK, NSL1, PRPF6, CPE, EIF2B3,
PSMC4, CCL25, SF3B1, ZC3H18, PSMD11, TRIM48, MASTL, STX19, EIF2B1, VTI1A, PRPF38A, CD36, TRIM49D2, PSMA7, PSMD12, POLE, SSBP2, USP34, AP5B1, SSRP1, TOMM40, RHOA, RPL23AP64, LOC440300, NMNAT1,
PRSS48, TAF10, CSNK2B, VTA1, PHB2, CHRNG, GPR174, TRIM53AP, POLR2E, KRT3, NUP155, THOC7, ZNF43, DLG4, BHLHE22, CYP2D6, OGDH, P2RY6, EGLN1, PRPF8, ZNF566, NCBP2, AKAP10, TCEA3, PPP4C,
CYP51A1, LSM3, NRL, MYL12B, IMPACT, RHBDD2, RAP1GDS1, CDC40, ROCK2, COPA, SGPP2, CSE1L, ZNF579, COPZ1, ABCB7, PSMA3, GLYCTK, TAF8, QARS, PSAP, ARHGAP15, PARP10, ARGFX, ARCN1, ZKSCAN1,
ORAI2, ZC3H13, GTF2A1L, DHX16, TNK2, ERCC2, HPGDS, CENPU, POLR2F, PDHA2, PLEKHG1, EIF4A3, EEF2, MDK, HNF4G, PUF60, REXO2, HES4, SOD1, POLR2K, AP1S3, PHACTR1, PVR, RNF19B, FGF22,
ATP2A2, PXMP4, COX7A1, HEXD-IT1, NXF1, EFTUD2, CYP2A6, ABHD16B

Fitness decreased (115):
FZD3, CLXN, FKBP9, RAB5B, CDKN1C, NR4A3, CDH6, ERI1, MARCO, FCGR2C, PLCH1, TAS2R5, KCNK10, SLC6A9, DUS2, B3GNT5, VN1R1, MCTS1, DLX3, ENAM, KCNV1, ABCB1, RGS1, SUMO2, G2E3,
SRY, PLA2R1, TMPRSS11D, ADPGK, UBE3B, MTA3, MRPS28, ZEB2, RGS9, PPP1R12A, KCNA6, HAUS1, TRIM58, B3GNT2, ZFP28, SLC16A7, TMX3, CNGA3, ACSM1, HPR, KCTD3, GPM6B, KRT6A, SCARA3, LOC647208,
ZNF791, SKIL, HCN1, CETN3, GCM1, APLP1, KHSRP, LRP4, HDAC10, CCR10, H4C11, SDS, SFXN2, NUDT9, LPAR1, GTPBP3, ESCO1, TEAD1, TAS1R2, CYB561, ITPKA, MYBL1, OR3A2, AP1G1, BOK,
PRKN, ZNF124, RNF138, ATP6V1B1, BMP2K, ETNK1, FOXI1, BRSK1, P2RY8, ZNF79, CTR9, SYTL2, PRRG4, RABL3, BMPR1A, H4C12, H2AC8, GPR27, GLS2, SLIT2, GALNT13, SLC10A5, PGF, SLC25A12, PLAAT1,
ITGA4, EZR, IL26, ITPR3, MBOAT7, AGAP3, MRGPRD, RNASE4, MICU3, KCNH7, FDX1, TUSC3, ELP3, HLX, PTGR1
